nuclear-transcribed mRNA catabolic process, no-go decay
Gallus gallus, Gene Ontology annotations

The chemical reactions and pathways resulting in the breakdown of the transcript body of a nuclear-transcribed mRNA with stalls in translation elongation.

Identifier: GO:0070966
Synonyms: no-go decay; no-go mRNA decay; nuclear-transcribed mRNA breakdown, no-go decay; nuclear-transcribed mRNA catabolism, no-go decay; nuclear-transcribed mRNA degradation, no-go decay
Parent terms: is a nuclear-transcribed mRNA catabolic process
Aspect: biological process
Evidence codes: IBA biological aspect of ancestor; IEA electronic annotation; ISS sequence or structural similarity

Genes annotated directly (3):
- PELO (pelota mRNA surveillance and ribosome rescue factor): involved in, IEA; IBA; ISS
- CSDE1 (cold shock domain containing E1): involved in, IEA
- TESK1 (testis associated actin remodelling kinase 1): involved in, IEA
